# testicular cancer cell

Organism: Homo sapiens
Source: Harmonizome dataset TISSUES Text-mining Tissue Protein Expression Evidence Scores
Set type: tissue
Association: protein-tissue associations from automated text-mining of biomedical literature
Measurement: association by text-mining

Cancer that forms in tissues of the testis. Testicular cancer usually occurs in young or middle-aged men. Two main types of testicular cancer are seminomas (cancers that grow slowly and are sensitive to radiation therapy) and nonseminomas (different cell types that grow more quickly than seminomas). (BRENDA Tissue and Enzyme Source Ontology, BTO_0000279)

Genes (915):
PAGR1, RARS1, GATA4, MEOX1, JUN, HOXA1, HOXB1, WNT3A, MEF2C, FUT4, DVL3, NEUROD2, ASCL1, NANOG, CYP26A1, AFP, FOS, BMP4, CRABP1, TP53, ZFP42, HOXA5, PLG, DVL2, MYOD1,
FAM177A1, NKX2-5, RBP2, DAB2, FGF4, WNT1, ZFP57, JDP2, MNX1, RARG, RARA, CREB1, PAX3, LGALS7, PINX1, VCL, NDN, HNF4A, NEUROG1, ERICH1, HOXD4, PCDHB3, PRICKLE4, RXRA, SOX2,
GLI2, DVL1, POU3F2, PLAT, MORN1, NEUROD1, FN1, RARB, AXIN1, CRABP2, STRA8, FZD1, HRAS, ETV4, IP6K3, MADD, PIM3, CLDN6, NID1, CDH1, CTNNA2, NES, NIF3L1, ALPG, HOXB2,
HNF1B, CCT3, SP1, BDP1, PRDM12, HOXA4, HOXB5, ALPP, ZNF536, H1-0, YY1, TAF1A, MYH6, ALPL, STK17A, FZD2, GPAA1, ZFHX3, CREBBP, GLB1, GATA6, TAF1C, SMARCA4, FGF1, ODF2,
LRP2, GJA1, SNW1, LGALS4, PEBP4, MAZ, MYOG, FOXC1, TEAD4, ACTL6A, AJUBA, ZNF451, KMT2B, B4GALT6, SOX6, CFAP20, DLX6, RGS8, PHC1, NR1D2, ENGASE, SHH, OSBPL7, NCOA3, DNMT3B,
NRIP1, ACTG1, ASB5, REST, CBX5, NR6A1, EP300, GPER1, NR2F1, NEUROG2, CELF2, PCDHA1, ELAVL2, TTR, LAMA1, RNF10, CDH2, CDX1, CTDSP1, MYEF2, PAXIP1, DAAM1, MEF2A, CAMK2N1, TAF10,
HDAC9, ACTB, EIF3C, KRAS, CASP3, TCF3, PBX2, RETSAT, QRSL1, PGM2, LYRM1, APRT, PIM2, PREPL, PBX1, MEG3, BRD2, EVX2, TIMM17A, PSMD9, FOXQ1, PRH2, BICC1, MSN, JUP,
CMTM3, SRC, ID1, SOX17, CRIPTO, CAVIN3, RGS19, DPY30, CCNL2, MAP2, MTF2, JUND, RHOXF1, ST3GAL6, DNMT3A, EYA2, H3-7, NRAS, PPCDC, CDK4, KRT18, H3-3A, H3-3B, SERPINB11, BMP2,
GTF2B, GBX2, DNMT1, HHLA1, ADAM23, FABP3, PRH1, NOG, MCFD2, PCGF1, TEKT1, FST, CCND2, NGLY1, DIXDC1, FGFR2, CBX3, CTNNB1, CDK2, UTF1, EPB41L4A, MDK, OTX2, SAP18, IGF2BP1,
RDX, HOXB6, POU3F3, FRS3, ETS1, ACHE, NR2F6, HDAC3, SSBP3, G3BP1, RBBP5, CCND1, MDM2, ASXL1, TJP3, BAX, FOXM1, COPS2, IRF2, FZD8, REL, DLX5, CDK12, MYC, ST6GALNAC3,
BCO2, THBD, PKNOX1, MAX, CMC2, ST8SIA4, OSBPL3, EPHB1, HPRT1, CDC42, ANXA5, NR2F2, B4GALT1, ACVR2A, MECOM, ULK2, ENTPD3, KLF12, ZHX1, GTF2F1, BAP1, LAMP1, SLC43A1, DUOXA1, HOXC8,
KDM6B, BOP1, ACTN1, KLF10, TBP, ELAVL4, PAX6, SRSF4, GFAP, ADNP, WNT6, ACVR1B, MSX1, NOSTRIN, CYFIP1, MYF5, GTF2I, MESP1, ZKSCAN7, PSMA5, YAP1, CDKN1A, PHF8, ATCAY, HLA-B,
LEFTY2, UACA, DAZL, TUBB, PLAAT1, PRMT5, ANOS1, PLAU, ETS2, PLEKHM3, SRF, E2F5, FOXA2, PLAAT3, WNT5B, TBX5, CCT6A, ADAM28, CTSA, TF, SMARCA2, DDIT3, TNNT2, KRT8, ID2,
ZNF202, CHIA, LRRC4, ADA2, U2AF1, TAB1, HOXA3, TJP2, SMAD4, MSX2, TROAP, MXD1, FOXA1, TGFB1, GSTM2, ZNF143, NPM1, LONP1, E4F1, PXT1, MMP10, FOLR1, TAGLN, PSEN1, ELP3,
GRIN1, PDLIM4, PEBP1, SLC12A5, MESD, SOX15, EDF1, ACTC1, SHROOM3, TUBA1A, PRC1, MMP16, STAM, HES5, SERPINA4, NR3C1, GCNT2, PARP1, DES, SALL2, ZNF699, FUBP1, SLC22A16, RNF8, RPS2,
SRY, MEF2D, SERPINH1, KDM3A, ETFA, SIX1, ALB, CYP26B1, RBBP6, ZBTB14, MLLT3, CYP26C1, CCT5, RNF4, GRB7, SUZ12, TAL2, NR2C1, NPL, CEND1, LAMP2, KLF13, WNT3, PRPF19, LRP5,
SDHAF2, BMPR1A, CER1, YWHAE, EMB, PARP3, LPO, AFDN, ELP2, TACC1, ID3, FGF8, MYLK2, ESR1, MYO6, SH3RF1, COL4A1, HSPA14, SEC61A1, STAT3, RAE1, RNF2, ALDH1A2, PDS5B, GALK1,
SERPINE1, EMP3, LMBR1, ELF3, NGF, GTF2IRD1, CADM3, NOTCH1, B4GALT3, ESR2, B4GALT2, MEIS1, SMN2, GCNT1, ASH2L, RBP1, ST6GAL1, RBPJ, PGAM2, GRIK2, AFF1, PCDH9, MC1R, SETD1A, PBX3,
BSX, HNMT, WAC, RDH10, RXRB, SOX1, LIN9, SMAD6, DIAPH2, LMNA, PIGT, AK1, ST18, CASP8, DENR, TCOF1, CLDN7, JUNB, MT1H, FGF5, PKM, IRF1, NCOA6, OSTM1, SNRNP200,
PGAM1, CALCA, CDK13, ENTPD1, EMP1, SP3, TNNI3, PTPN9, FGF2, FKBP7, FKBP9, STK17B, TLE3, TJP1, GPI, NEFH, BPGM, PCSK9, FOXC2, PROM1, TP53BP2, EPHA6, CDK5, ERCC6, MT1M,
DNM3, FKBP6, SETX, MGAT1, SETD7, CUX2, GNAI2, MBOAT2, PAX7, FURIN, PCSK6, SPAG9, SEPTIN3, MAGED1, UBE2L3, UBE2B, FKBP3, DTNB, DPPA3, KDM5A, ASPN, LMAN1, H1-10, MMP24, SYP,
MGAT5, SERPINF2, INS, MYRF, WNT7A, APEH, CDK9, MESP2, PCNA, CCT4, ANXA11, SOX13, ENO2, GAS2, DACT1, CTRB2, LAMB1, HSF1, GABPB1, CDC34, TRIM28, NSG2, PRSS58, NELL2, PAX4,
LEF1, BNIP2, NONO, EZR, TRIM24, JAK2, RHAG, SH3GL1, GDAP1, CRYZ, RANBP1, FNDC5, EN2, WNT11, TNFSF10, SRSF3, CAVIN2, B2M, ARX, CTRB1, GDF3, ULK3, USP44, STAR, FRMD7,
DKK3, JADE1, MAPK4, LYPD1, TH, CHKA, RBMY1A1, DOT1L, GALNT1, MAP3K7, EWSR1, NR5A1, E2F6, B4GALNT1, APBB1, TNP2, TAF1L, ACVR2B, WNT9B, WNT8A, TOB1, EFNB1, BMPER, INSL3, TAGLN2,
PTPRA, KDM5C, GFRA1, NR5A2, HOXB13, DYRK4, HOXB3, E2F4, MIR145, PIWIL1, MAPT, SOX11, GRIA2, PODXL, SEPTIN5, TIAL1, CHAT, CCL4, TTK, DDX19B, ZNF423, GRIK1, SOX3, SMARCC1, FKBP10,
PRSS50, MECP2, RXRG, TENT4A, CDK6, SLC22A4, PCGF2, HOXB9, NEFM, EPHB2, HDAC4, DPP6, TBPL1, HSPA9, TACR1, SYNJ2, ZNF91, DBI, PIWIL2, TFAP2B, GLI3, SPTLC3, MAP3K12, FOSB, NR0B1,
GDNF, ATP8A1, HAND1, FABP5, BSG, POLR2A, INHA, DKKL1, DSP, MTSS1, ADAR, TAF1, HSD3B1, NANOS3, LMNB1, FOXH1, SDC3, WNT10A, PDCD4, CLEC11A, NASP, OSBP, STRA6, MUC7, MFAP5,
GATA5, MAPK7, DROSHA, CLTB, GAP43, DGCR8, SYVN1, RTN1, ZNF85, GADD45G, HLA-G, CD59, DAZ1, ALPI, BUB1, TNFRSF8, DAZ2, SOX9, CCND3, PBK, TSPO, CIB1, CDC20, NPPA, CDC25B,
SEBOX, ZFPM2, POU2AF1, SPTLC2, LRP6, TCF4, STAT5B, HSP90AA1, EOMES, MUTYH, MAGEA4, PHGDH, ENPP2, NEUROG3, C5AR1, PRDM1, S100A4, IGFBP5, PRL, DNTT, TLR6, VCP, MMP2, GPC6, ID4,
ZNF135, NDUFB11, HSPA5, CR1, HDC, SEPTIN10, MARCKS, TPI1, BCL2, GPC5, ELANE, FCGR1A, SERPINB2, FGF19, TPM3, CDKN1C, VEGFC, ENO1, SERPINE2, CENPV, GADD45A, PTGDS, BIRC3, ZBTB16, RERE,
LAMC1, CASP9, TAP1, UVRAG, MIXL1, NXN, LDHC, FOSL2, FUCA1, PIAS2, NECTIN1, GPC4, ISL1, FKBP2, RHOA, MXD4, TRNAU1AP, WNT8B, MARCKSL1, SIAH2, GLRA1, CCNK, SCRT1, DIABLO, KHSRP,
SORBS1, FZD10, CTNND2, SMN1, KAT2B, MXI1, OCLN, LPCAT3, P2RX2, INA, STIP1, FLT4, MAP4K4, DNASE1, ATF1, GAD1, HDAC1, MAGEA3, NFIB, MACF1, EPHA2, CTNNA1, MYH10, RELA, PPARD,
UBTF, PALS1, CTBP2, NFIA, SCGB1D1, AIFM1, FBP1, ARNT2, CD44, MAPK10, DUOX1, OXTR, RCOR1, TICAM2, PXN, IL6ST, THRA, CHRNA4, PPIA, RND3, CENPB, RNF112, SMAD2, SGCE, NUP214,
GANC, VEZF1, DLK1, F2RL1, PPARA, MMP11, LDLR, TDG, CNBP, THRB, LGALS3, CKAP2, GRIA4, ESCO2, NFIC, MAPK3, SIRT7, IHH, NFIX, JAM3, HIF3A, SIAH1, HES6, ASCL2, CDH6,
GAS1, TRPM3, STX3, BMPR2, SET, SORL1, SIX5, ARID1A, MED1, THBS4, TLE1, CUL3, EFNA2, MYBL2, MYL3, PEG3, BRD4, LALBA, ERVW-1, H4C2, H4C1, H4C15, H4C6, H4C9, H4C5,
H4C4, H4C12, H4C3, H4C11, H4C8, MED28, H4C14, H4C13, H4C16, PTCH1, ADGRE5, EPO, SP100, HOXD12, XIAP, LDHA, BCL2L1, GAD2, GUCY2C, LYVE1, PLS1, TMSB10, MIP, NPR1, SNORA29,
CDKN1B, WDR5, GSTA3, CDON, GSTA4, GSTA2, TMEM132D, NUP98, BCKDHB, MIR21, HNRNPU, TSC22D3, NEXN, GSTA1, DEFA3
